epigenetic regulation of gene expression
Pseudomonas aeruginosa PAO1, Gene Ontology annotations

A process that modulates the frequency, rate or extent of gene expression through chromatin remodeling either by modifying higher order chromatin fiber structure, nucleosomal histones, or cytosine methylation of DNA. Once established, this regulation may be maintained over many cell divisions. It can also be heritable in the absence of the instigating signal.

Identifier: GO:0040029
Synonyms: regulation of gene expression, epigenetic
Parent terms: is a chromatin remodeling; is a regulation of gene expression
Child terms with annotated genes: negative regulation of gene expression, epigenetic (2)
Aspect: biological process
Evidence codes: EXP inferred from experiment; IBA biological aspect of ancestor

Genes annotated directly (4):
- aphA (acetylpolyamine aminohydrolase): involved in, IBA
- bexR (bistable expression regulator BexR): involved in, EXP PMID:20041030
- PA0321 (acetylpolyamine aminohydrolase): involved in, IBA
- PA3774 (acetylpolyamine aminohydrolase): involved in, IBA

Further genes annotated to more specific terms (2):
PA0799, PA3308
